Organism: Macaca mulatta
Source: Gene Ontology annotations
Aspect: biological process
Evidence codes: IBA biological aspect of ancestor; IEA electronic annotation

Genes annotated directly (4):
- HACL1 (2-hydroxyacyl-CoA lyase 1): involved in, IEA; IBA
- HAO1 (hydroxyacid oxidase 1): involved in, IEA
- PHYH (phytanoyl-CoA 2-hydroxylase): involved in, IEA; IBA
- SLC27A2 (solute carrier family 27 member 2): involved in, IEA

GO term: fatty acid alpha-oxidation
A metabolic pathway by which 3-methyl branched fatty acids are degraded. These compounds are not degraded by the normal peroxisomal beta-oxidation pathway, because the 3-methyl blocks the dehydrogenation of the hydroxyl group by hydroxyacyl-CoA dehydrogenase. The 3-methyl branched fatty acid is converted in several steps to pristenic acid, which can then feed into the beta-oxidative pathway.
Identifier: GO:0001561
Parent terms: is a fatty acid catabolic process; is a fatty acid oxidation
